cellular stress response to acid chemical
Homo sapiens, Gene Ontology annotations

Any process that results in a change in state or activity of a cell (in terms of movement, secretion, enzyme production, gene expression, etc.) as a result of a disturbance in cellular homeostasis caused by the chemical structure of the anion portion of a dissociated acid (rather than the acid acting as a proton donor). The acid chemical may be in gaseous, liquid or solid form.

Identifier: GO:0097533
Parent terms: is a stress response to acid chemical; part of cellular response to stress; part of cellular response to acid chemical
Aspect: biological process
Evidence codes: IDA direct assay; IMP mutant phenotype

Genes annotated directly (3):
- KLF2 (KLF transcription factor 2): involved in, IMP (has input uric acid) PMID:26299712
- MIR92A1 (microRNA 92a-1): involved in, IDA (has input uric acid) PMID:26299712
- VEGFA (vascular endothelial growth factor A): involved in, IDA (occurs in endothelial cell of umbilical vein) PMID:26299712
